Set: Response to Leptin (GO:0044321)
Species: Homo sapiens
Database: Enrichr library GO Biological Process 2026
Set type: genes annotated to a Gene Ontology biological process
Resource: http://www.geneontology.org/

Genes (9):
LRP2, STAT3, NR1D1, GCK, LEP, LEPR, CCND1, SIRT1, NR4A3
